Organism: Homo sapiens
Source: ChEA3 tissue library, innate immunity
Content: genes co-expressed with the factor in samples of this tissue

Co-expressed genes (300):
SH2D7, ZP1, MTCO3P16, HMGB3P12, TUBBP11, TAS2R39, TUBB8P2, CH17-60O17.6, RP11-456N14.6, MTND5P33, RP11-281B1.2, SPANXN1, CDY20P, AC090283.3, OR4F4, OR10H5, PROS2P, DEFB134, SNX18P2, RP11-81B23.1, OR5BN2P, RP11-109F19.1, MTND6P24, GFRA4, OR5B17,
TRGV11, RP11-450H5.4, CALML5, RP11-1113C11.2, RP4-639J15.2, RP11-515C16.7, PPP1R26P5, KRT18P36, SPATA31A5, OR4G3P, FAM47B, EXOGP1, OR5T2, RP11-627K11.5, OR6C70, FRG2GP, RP11-693I21.1, CUL4AP1, RP11-728L1.1, MTCYBP20, OR6M3P, RP11-550A9.1, OR11I1P, CLUHP5, NEBL,
NEK4P3, RP11-278L15.3, RP11-273P3.1, ECM1P1, REXO1L8P, OR5F1, RP11-75A9.1, OR55B1P, RP11-326A19.2, SMCO4P1, CCDC34P1, SPINT4, CFHR4, FMO11P, ACTL9, VN1R48P, OR2AI1P, RP4-608O15.4, RP11-373N24.2, RP11-814M22.2, OR5D18, OBP2B, OR7E91P, SGO1P2, TAAR3P,
RP11-485B17.10, RP11-702C7.1, FRG2EP, CETN1, RP11-435I3.1, SERPINA15P, IGHV3-37, DEFB113, PPP6R2P1, RP11-684B20.1, RP11-453N3.1, SERBP1P4, OR5BE1P, TSEN2P1, RP11-321E2.8, OR5T3, CTD-2022H16.1, TRIM53CP, RP11-160C18.5, RP5-1059H15.1, AC009238.8, RP11-138A23.1, OR51D1, OR5P4P, PRELID3BP7,
RPL32P14, RP11-78E6.1, GPS2P2, TRAPPC2P4, PDCL3P1, SPATA19, CCND3P1, RBMY2GP, SCGB2A2, OR6M2P, RP11-572H4.1, LLNLR-276E7.1, ANKDD1B, PANX3, DEFB118, TSPY23P, MTND4P28, USP17L1, CDY15P, ARF4P2, THAP12P8, RP11-710N8.3, AC087499.7, AC005351.1, RP3-450M14.1,
DRD3, ATP4A, SNRPGP17, AC087762.1, CTD-2537L20.1, RP11-60C6.6, DUX4L28, CCDC63, RPS3AP17, RP11-597K23.1, TAB3P1, OR10G8, AC006548.26, OR8U8, MUC22, RP11-736G13.2, OR52A4P, PRR18, RP5-1014O16.1, CU104787.1, RPSAP2, OR2AJ1, CTD-3051L14.13, RARRES2P9, CCNL2P1,
OR52B1P, REG1B, DRD1, RPL23AP22, RP11-758I14.2, MAGEC2, WI2-2221J1.1, AC010468.3, PRPF19P1, RP11-681L4.2, HMGN1P11, TSPY3, ANGPTL5, OR2J3, CBX3P8, OFD1P12Y, AFM, RP11-356I18.1, RP11-500G9.1, RP11-486O13.5, RETNLB, CERS3, OR51N1P, CTD-2319I12.3, AE000661.36,
RP11-66N5.2, GGTLC2, SUMO2P2, RP11-285M22.2, AC004004.2, RP11-72M10.2, TRIM42, PHF2P2, OR5M10, TMEM248P1, RP11-344G13.2, KRT18P13, KRT17P4, RP11-529A4.9, RP11-25D10.2, RP11-537H15.4, OR4C13, TERF1P4, KRTAP13-2, RPS29P2, CTD-2522B17.8, CYP46A4P, SCGB1D4, TFAP2D, OR3A3,
RP11-618M23.1, RP11-310K10.1, VDAC2P1, OPTC, NPM1P2, TUBBP9, OR7C2, AC026954.6, OR5D2P, RP11-404G16.2, RP11-1281K21.3, AFG3L2P1, HMGB3P26, TBX22, IRX1P1, RAB9AP2, UGT2A2, HNF4GP1, OR52R1, RP11-559N14.6, LCE3D, RP11-58H15.3, MTND2P22, USP17L24, USP17L25,
USP17L26, SCNN1B, RPS26P30, OR6C3, SMIM21, SPRR4, TCP11X2, OR4G1P, RPL31P49, OR13C6P, RP11-633G11.1, ZNF736P11Y, RP11-582E3.5, AC010141.1, AP001187.11, TUBA3C, KYNUP3, FAM120C, ACTR3BP2, RP11-953B20.2, RP11-158C21.3, RP11-323C15.1, RP11-787P24.4, ZNF859P, LL22NC03-84E4.11,
RP11-360K13.2, SQSTM1P1, OFD1P2Y, AP002414.1, RP11-986G18.3, STK33P1, AE000660.4, OR4R3P, RP11-411G7.2, ADAM7, RP11-340I6.5, RBM11P1, CYP4F30P, RP11-562I5.2, AC013442.1, DPRXP5, KIF18BP1, CASP3P1, RP11-140C5.3, RP11-146F11.4, HSFY2, IGHV1OR15-9, DNAJA1P4, FBXL21P, PCDHGB9P,
OR7E156P, RPL23AP86, NOX3, EIF4BP9, RP11-1281K21.9, KNCN, KRT8P35, USP9YP31, RP11-313I2.5, RP11-52M17.1, RP11-560L11.1, WFIKKN1, CYP2AC1P, OR4F8P, PRB1, KB-1247B1.1, RP3-347M6.2, KRTAP8-1, ABCA4, RPEP3, RP11-702C7.2, CYP2D8P, RP11-467P22.5, MTND2P7, AL050303.11

Transcription factor: RAG1 (recombination activating 1)
